regulation of endodermal cell differentiation (GO:1903224)
Danio rerio, FishEnrichr library GO Biological Process GeneRIF

Set type: genes linked to the term through PubMed papers that mention both

Genes (19):
- mnx1 (motor neuron and pancreas homeobox 1)
- cnr1 (cannabinoid receptor 1)
- cnr2 (cannabinoid receptor 2)
- fgfr1a (fibroblast growth factor receptor 1a)
- pax6a (paired box 6a)
- nipblb (NIPBL cohesin loading factor b)
- prdm1a (PR domain containing 1a, with ZNF domain)
- grhl3 (grainyhead like transcription factor 3)
- fgfr2 (fibroblast growth factor receptor 2)
- runx3 (RUNX family transcription factor 3)
- smyd2a (SET and MYND domain containing 2a)
- egr1 (early growth response 1)
- ptmaa (prothymosin alpha a)
- dnmt1 (DNA methyltransferase 1)
- edn1 (endothelin 1)
- med12 (mediator complex subunit 12)
- sox9b (SRY-box transcription factor 9b)
- fn1a (fibronectin 1a)
- map9 (microtubule-associated protein 9)
